# DOK

Organism: Homo sapiens
Source: Enrichr library DepMap WG CRISPR Screens Sanger CellLines 2019
Set type: genes whose CRISPR knockout reduces the fitness of a cancer cell line
Resource: https://depmap.org/

Genes (242):
ACTB, ACTR3, ADAR, AK1, AKTIP, ALG13, ALG5, ANKMY2, APIP, ARID4B, ARL4A, ARPC3, ASCC3, BARD1, BDP1, BIRC6, BNIP3, BOLA3, BRD8, BTAF1, CA5A, CAB39, CAPRIN1, CCL7, CCNYL1,
CCP110, CD9, CDC25B, CDCA5, CDK2, CDK6, CENATAC, CEND1, CEP192, CHMP5, CMIP, COIL, COX19, COX6B1, COX7C, CPAMD8, CRIP3, CRIPT, CRIPTO, CRLS1, CTDNEP1, DEFB129, DEFB4A, DNAJB6, DNM1L,
DPY30, EDF1, EEF1G, EGFR, EIF4E2, ELP2, EMC7, ERBB3, ERLN, ETFRF1, EXT1, EXTL3, FAM133A, FAM133B, FAM91A1, FAR2, FCER1A, FERMT1, FIS1, FOXK1, GAB1, GABARAP, GAPDH, GAR1, GLRA2,
GNB1, GOT2, H2AC7, HEPN1, HGS, HNRNPM, HSBP1, HSP90B1, ICE2, IFNA21, IFNA4, IFNA5, IGF1R, IMMT, ING3, INTS10, INTS12, IPCEF1, IPO7, IQCB1, ISCA1, ISCA2, KIAA1143, KLF5, KRTAP12-4,
KRTAP5-3, KRTAP5-7, LCE2B, LGALS9C, LLPH, LTF, MAEA, MAP1LC3B, MAP2K4, MCL1, MCPH1, MED12, METAP1, METTL15, MIX23, MMS19, MRGBP, MRPL10, MRPL11, MRPL18, MRPL20, MRPL21, MRPL23, MRPL3, MRPL35,
MRPL37, MRPL39, MRPL41, MRPL43, MRPL45, MRPL54, MRPS11, MRPS18A, MRPS18C, MRPS31, MRPS35, MRPS5, MTPAP, MTRF1L, NACA, NBAS, NCKAP1, NCKAP5L, NDUFA11, NELFA, NOLC1, NSFL1C, NUCKS1, PAK2, PAPOLA,
PARL, PDCD5, PDCL2, PFDN1, PFDN4, PFDN5, PFN1, PHGR1, PIK3CA, PLA2G10, PNISR, PNPLA8, PPP1CA, PPP1R15B, PPP2CA, PPP2R3C, PPP3CB, PRKRIP1, RAB6A, RANBP1, RANBP2, RBMS1, RFC1, RGS13, RNF4,
RRAGC, RWDD4, SCAF1, SCG5, SCGB1C1, SFTA2, SHLD2, SHOC2, SLITRK2, SMS, SNX6, SPANXN3, SPANXN4, SPINK14, SRP14, SRP72, ST3GAL1, STAMBP, SUCLA2, TBL1XR1, TCEAL7, TCERG1, TEAD3, TFAP4, TFB2M,
TM2D2, TMEM165, TRIM37, TRIO, TUBG2, TXNRD1, UBA5, UBA6, UBE2H, UEVLD, UFC1, UFM1, UGT1A5, UQCRC2, UQCRH, URM1, USE1, USP7, VARS2, VBP1, VCL, VNN2, VPS37A, VTI1B, WAC,
WDR26, WDR46, WNK1, YAP1, YPEL5, YWHAE, YWHAZ, ZBTB41, ZCRB1, ZFP36L1, ZMAT2, ZMAT5, ZNF285, ZNF431, ZNF486, ZNF705D, ZNF98
